# ICD10 varicose veins of lower extremities I83

Organism: Homo sapiens
Source: Enrichr library UK Biobank GWAS v1
Set type: genes mapped to variants associated with a trait
Resource: https://www.ukbiobank.ac.uk/tag/gwas/

Genes (25):
- AGGF1 (angiogenic factor with G-patch and FHA domains 1)
- ALDH8A1 (aldehyde dehydrogenase 8 family member A1)
- CASZ1 (castor zinc finger 1)
- CRIM1 (cysteine rich transmembrane BMP regulator 1)
- DELEC1 (deleted in esophageal cancer 1)
- DNAAF10 (dynein axonemal assembly factor 10)
- EBF1 (EBF transcription factor 1)
- H3C8 (H3 clustered histone 8)
- HDAC7 (histone deacetylase 7)
- HLA-A (major histocompatibility complex, class I, A)
- ITGA6 (integrin subunit alpha 6)
- KCNH7 (potassium voltage-gated channel subfamily H member 7)
- KCNJ2 (potassium inwardly rectifying channel subfamily J member 2)
- LINC01565 (long independently transcribed non-coding RNA 1565)
- LINC02906 (long independently transcribed non-coding RNA 2906)
- MAMSTR (MEF2 activating motif and SAP domain containing transcriptional regulator)
- MSH5 (mutS homolog 5)
- NFATC2 (nuclear factor of activated T cells 2)
- PIEZO1 (piezo type mechanosensitive ion channel component 1 (Er blood group))
- PPP3R1 (protein phosphatase 3 regulatory subunit B, alpha)
- RSPO3 (R-spondin 3)
- SERPIND1 (serpin family D member 1)
- SOX18 (SRY-box transcription factor 18)
- STIM2 (stromal interaction molecule 2)
- TMEM17 (transmembrane protein 17)
